Organism: Xenopus tropicalis
Source: Gene Ontology annotations
Aspect: biological process
Evidence codes: IBA biological aspect of ancestor; IEA electronic annotation

Genes annotated directly (3):
- exo1 (exonuclease 1): involved in, IBA
- top3b (DNA topoisomerase III beta): involved in, IBA
- top3a (DNA topoisomerase III alpha): involved in, IBA

Genes annotated directly: acts upstream of or within, IEA (39):
- LOC116408809 (uncharacterized LOC116408809)
- LOC100497302 (uncharacterized LOC100497302)
- exd2 (exonuclease 3'-5' domain containing 2)
- LOC101734168 (uncharacterized LOC101734168)
- rag2
- LOC116406709 (hornerin-like)
- blm (Bloom syndrome RecQ like helicase)
- rpa2 (replication protein A2)
- xrcc4 (X-ray repair complementing defective repair in Chinese hamster cells 4)
- lig1 (ligase I, DNA, ATP-dependent)
- rpa1 (replication protein A1)
- LOC116407665 (uncharacterized LOC116407665)
- menf.2 (mesendoderm nuclear factor, gene 2)
- LOC116408761 (uncharacterized LOC116408761)
- nsmce4a (NSE4 homolog A, SMC5-SMC6 complex component)
- rtel1 (regulator of telomere elongation helicase 1)
- LOC101731022 (lamina-associated polypeptide 2)
- LOC116410409 (uncharacterized LOC116410409)
- LOC105945479 (uncharacterized LOC105945479)
- rpa3 (replication protein A3)
- ercc1 (excision repair cross-complementation group 1)
- recql5 (RecQ helicase-like 5)
- LOC116410420 (filaggrin-2-like)
- mei4 (meiosis-specific 4 homolog (S. cerevisiae))
- LOC116406780 (collagen alpha-2(I) chain)
- iho1 (interactor of HORMAD1 1)
- xrcc5 (X-ray repair complementing defective repair in Chinese hamster cells 5)
- wrn (Werner syndrome, RecQ helicase-like)
- LOC116406467 (collagen alpha-1(I) chain-like)
- lig4 (ligase IV, DNA, ATP-dependent)
- rad52 (RAD52 homolog, DNA repair protein)
- pif1 (PIF1 5'-to-3' DNA helicase)
- LOC116410934 (uncharacterized LOC116410934)
- lig3 (ligase III, DNA, ATP-dependent)
- brca2 (BRCA2, DNA repair associated)
- LOC101731677 (uncharacterized LOC101731677)
- rdm1 (RAD52 motif containing 1)
- recql (RecQ like helicase)
- slx1a (SLX1 homolog A, structure-specific endonuclease subunit)

Further genes annotated to more specific terms (111):
ankle1, ap5s1, atm, batf, brca1, brip1, brme1, c4h1orf146, ccnb1ip1, cdc45, cenps, cenpx, cntd1, dmc1, eme1, eme2, ercc4, fancb, fancd2, fancm, fbh1, fignl1, gins2, gins4, helq,
hfm1, hrob, hus1, kat5, leprotl1, LOC100495796, LOC100497907, LOC101732237, LOC101735078, LOC116407961, mbtd1, mcm2, mcm4, mcm5, mcm6, mcm6.2, mcm7, mcm8, mcm9, mcmdc2, meiob, mms22l, mnd1, mre11, msh2,
msh3, msh4, msh5, mus81, nabp2, nbn, nipbl, nsmce1, nsmce2, nucks1, palb2, pgbd5, ppp4c, prkdc, psmc3ip, rabggtb, rad21, rad50, rad51, rad51ap1, rad51c, rad51d, rad54b, rad54l, rag1,
recql4, rev3l, rhno1, rmi1, rnf138, rnf168, rnf212, rnf212b, sanbr, sem1, sfr1, shoc1, six6os1, slx4, smc5, smc6, smc6.2, snrnp200, spidr, spo11, swi5, swsap1, syce3, sycp1, tep1,
tex11, tonsl, top2a, top2b, trip13, wdr48, xrcc2, xrcc3, zfyve26, zmcm3, zswim7

GO term: DNA recombination
Any process in which a new genotype is formed by reassortment of genes resulting in gene combinations different from those that were present in the parents. In eukaryotes genetic recombination can occur by chromosome assortment, intrachromosomal recombination, or nonreciprocal interchromosomal recombination. Interchromosomal recombination occurs by crossing over. In bacteria it may occur by genetic transformation, conjugation, transduction, or F-duction.
Identifier: GO:0006310
Parent terms: is a DNA metabolic process
Child terms with annotated genes: recombinational repair (78); mitotic recombination (11); DNA transposition (2); somatic cell DNA recombination (10); homologous recombination (42); DNA strand invasion (5); resolution of DNA recombination intermediates (1)
